# BBOX1

Organism: Homo sapiens
Source: miEAA, miRTarBase mature

microRNAs (4):
- hsa-miR-6505-5p
- hsa-miR-616-3p
- hsa-miR-5583-3p
- hsa-miR-4477a
